Organism: Saccharomyces cerevisiae S288C
Source: Gene Ontology annotations
Aspect: molecular function
Evidence codes: IBA biological aspect of ancestor; IDA direct assay; IEA electronic annotation; IMP mutant phenotype; IPI physical interaction

Genes annotated directly (2):
- HCM1 (Hcm1p): enables, IMP (part of regulation of mitochondrial transcription; occurs in mitochondrion; happens during M phase) PMID:33339134; IMP (part of regulation of mitochondrial transcription; occurs in mitochondrion; happens during G2 phase) PMID:33339134
- MTF1 (RNA polymerase specificity factor): enables, IDA PMID:20008320; IDA PMID:7929382; IPI with RPO41 (has input RPO41) PMID:7929382; IEA; 1 more

GO term: mitochondrial transcription factor activity
Interacting with the mitochondrial promoter DNA to modulate transcription by the mitochondrial RNA polymerase.
Identifier: GO:0034246
Synonyms: mitochondrial polymerase transcription factor activity; mitochondrial RNA polymerase binding promoter specificity activity; mitochondrial RNA polymerase core promoter proximal region sequence-specific DNA binding transcription factor activity; mitochondrial RNA polymerase core promoter sequence-specific DNA binding transcription factor activity; mitochondrial RNA polymerase transcription factor activity, sequence-specific DNA binding; mitochondrial sequence-specific DNA binding transcription factor activity
Parent terms: is a transcription regulator activity
